Organism: Candida albicans SC5314
Source: Gene Ontology annotations
Aspect: molecular function
Evidence codes: IBA biological aspect of ancestor

Genes annotated directly (1):
- CAALFM_C604340WA: enables, IBA

GO term: dol-P-Man:Man(5)GlcNAc(2)-PP-Dol alpha-1,3-mannosyltransferase activity
Catalysis of the reaction: an alpha-D-Man-(1->2)-alpha-D-Man-(1->2)-alpha-D-Man-(1->3)-[alpha-D-Man-(1->6)]-beta-D-Man-(1->4)-beta-D-GlcNAc-(1->4)-alpha-D-GlcNAc-diphospho-di-trans,poly-cis-dolichol + a di-trans,poly-cis-dolichyl beta-D-mannosyl phosphate = an alpha-D-Man-(1->2)-alpha-D-Man-(1->2)-alpha-D-Man-(1->3)-[alpha-D-Man-(1->3)-alpha-D-Man-(1->6)]-beta-D-Man-(1->4)-beta-D-GlcNAc-(1->4)-alpha-D-GlcNAc-diphospho-di-trans,poly-cis-dolichol + a di-trans,poly-cis-dolichyl phosphate + H+.
Identifier: GO:0052925
Parent terms: is a alpha-1,3-mannosyltransferase activity; is a GlcNAc(2)-PP-Dol mannosyltransferase activity
